Phenotype: Multiple plantar creases
Species: Homo sapiens
Database: Human Phenotype Ontology gene annotations
Identifier: HP:0008113
Parent terms: is a Abnormality of the plantar skin of foot

Genes with this phenotype in their diseases (5):
- KRAS (KRas proto-oncogene, GTPase): cardiofaciocutaneous syndrome 1 (OMIM:115150)
- ATP6V0A2 (ATPase H+ transporting V0 subunit a2): Wrinkly skin syndrome (ORPHA:2834, very frequent)
- MAP2K1 (mitogen-activated protein kinase kinase 1): cardiofaciocutaneous syndrome 1 (OMIM:115150)
- MAP2K2 (mitogen-activated protein kinase kinase 2): cardiofaciocutaneous syndrome 1 (OMIM:115150)
- BRAF (B-Raf proto-oncogene, serine/threonine kinase): cardiofaciocutaneous syndrome 1 (OMIM:115150)
